Relations of Homo sapiens CARS1 in curated interaction databases, through Pathway Commons

CARS1 interacts with AAR2 (BioGRID) [PMID 28515276]; ABTB1 (IntAct/BioGRID) [PMID 28514442, 33961781]; AHCY (BioGRID) [PMID 35831314]; AIFM1 (BioGRID) [PMID 35831314]; APEH (BioGRID) [PMID 22863883]; APP (BioGRID) [PMID 21832049]; ARHGAP24 (BioGRID) [PMID 36168627]; ATG16L1 (BioGRID) [PMID 30196744]; BATF3 (IntAct/BioGRID) [PMID 28514442]; BRCA1 (BioGRID) [PMID 34591612]; CAND1 (BioGRID) [PMID 22863883]; CBS (BioGRID) [PMID 26344197]; CCT3 (BioGRID) [PMID 35831314]; CFTR (IntAct) [PMID 36012204]; CNBP (BioGRID) [PMID 35831314]; CPOX (BioGRID) [PMID 35831314]; CTNNA1 (BioGRID) [PMID 35831314]; DDX5 (BioGRID) [PMID 35831314]; DLD (BioGRID) [PMID 35831314]; DNM1L (BioGRID) [PMID 22863883]; DPF2 (BioGRID) [PMID 28533407]; DVL2 (BioGRID) [PMID 34299191]; EEF1A1 (IntAct/BioGRID) [PMID 28514442, 33961781]; EEF1A2 (IntAct/BioGRID) [PMID 28514442, 33961781]; EEF1D (IntAct/BioGRID) [PMID 28514442, 33961781].
CARS1 interacts with EEF1G (IntAct/BioGRID/HPRD) [PMID 10908348, 26186194, 28514442, 33961781, 35271311]; EFTUD2 (BioGRID) [PMID 28515276]; EIF2AK2 (BioGRID) [PMID 35831314]; ERP27 (BioGRID) [PMID 33961781]; FAF1 (BioGRID) [PMID 22863883]; GARS1 (BioGRID) [PMID 22863883]; GART (BioGRID) [PMID 22863883]; GFPT1 (BioGRID) [PMID 22863883]; GNB1 (BioGRID) [PMID 35831314]; GRN (IntAct) [PMID 26370502]; GSTM3 (BioGRID) [PMID 35831314]; H4C1 (BioGRID) [PMID 22863883]; H4C11 (BioGRID) [PMID 22863883]; H4C12 (BioGRID) [PMID 22863883]; H4C13 (BioGRID) [PMID 22863883]; H4C14 (BioGRID) [PMID 22863883]; H4C15 (BioGRID) [PMID 22863883]; H4C16 (BioGRID) [PMID 22863883]; H4C2 (BioGRID) [PMID 22863883]; H4C3 (BioGRID) [PMID 22863883]; H4C4 (BioGRID) [PMID 22863883]; H4C5 (BioGRID) [PMID 22863883]; H4C6 (BioGRID) [PMID 22863883]; H4C8 (BioGRID) [PMID 22863883]; H4C9 (BioGRID) [PMID 22863883].
CARS1 interacts with HCFC1 (BioGRID) [PMID 35831314]; HIRIP3 (BioGRID) [PMID 22863883]; HNRNPA1 (BioGRID) [PMID 26344197]; HSPA1A (BioGRID) [PMID 35831314]; HSPA1B (BioGRID) [PMID 35831314]; HSPA4 (BioGRID) [PMID 22863883]; HSPA7 (BioGRID) [PMID 35831314]; HSPA8 (BioGRID) [PMID 35831314]; HSPH1 (BioGRID) [PMID 35831314]; IDE (BioGRID) [PMID 22863883]; JMJD6 (BioGRID) [PMID 22863883]; KARS1 (BioGRID) [PMID 22863883]; KMT5B (BioGRID) [PMID 33961781]; LARS1 (BioGRID) [PMID 26344197]; LITAF (IntAct/BioGRID) [PMID 28514442]; LRRC59 (BioGRID) [PMID 32788342]; LUC7L2 (BioGRID) [PMID 22863883]; MAPT (IntAct/BioGRID) [PMID 35063084, 36634849]; MCCC2 (BioGRID) [PMID 35831314]; MCFD2 (BioGRID) [PMID 26344197]; MLLT6 (IntAct/BioGRID) [PMID 28514442, 33961781]; MYC (BIND) [PMID 12808131]; NBR1 (BioGRID) [PMID 33545068]; NTRK1 (BioGRID) [PMID 25921289]; PACSIN1 (BioGRID) [PMID 19041431].
CARS1 interacts with PACSIN2 (BioGRID) [PMID 19041431]; PACSIN3 (BioGRID) [PMID 19041431]; PAWR (BioGRID) [PMID 22863883]; PICALM (BioGRID) [PMID 26344197]; PIH1D1 (BioGRID) [PMID 28515276]; PLEKHA4 (BioGRID) [PMID 31091453]; PLPBP (BioGRID) [PMID 26344197]; PPAT (BioGRID) [PMID 22863883]; PPM1G (BioGRID) [PMID 22863883]; PRDX3 (BioGRID) [PMID 35831314]; PRKN (BioGRID) [PMID 35256949, 35509820]; PSTPIP1 (BioGRID) [PMID 19041431]; PTP4A2 (BioGRID) [PMID 36300783]; RARS1 (BioGRID) [PMID 35831314]; RO60 (BioGRID) [PMID 22863883]; SBDS (BioGRID) [PMID 26344197]; SEC23A (BioGRID) [PMID 22863883]; SEC24D (BioGRID) [PMID 22863883]; SFPQ (BioGRID) [PMID 26344197]; SHMT1 (BioGRID) [PMID 22863883]; STAU1 (BioGRID) [PMID 30948266]; SUMO2 (BioGRID) [PMID 19394292]; THUMPD3 (BioGRID) [PMID 22863883]; TLN1 (BioGRID) [PMID 35831314]; TNF (IntAct) [PMID 20195357].
CARS1 interacts with TRAF6 (BioGRID) [PMID 27507811]; TRIM25 (IntAct/BioGRID) [PMID 23853584, 29117863]; TRIM55 (IntAct/BioGRID) [PMID 31391242]; TRIM63 (BioGRID) [PMID 31391242]; TRIM67 (BioGRID) [PMID 36215168]; TTC1 (BioGRID) [PMID 22863883]; TTC39A (BioGRID) [PMID 35831314]; TXNDC5 (BioGRID) [PMID 35831314]; TXNRD1 (BioGRID) [PMID 35831314]; VAT1 (BioGRID) [PMID 35831314]; WWP2 (BioGRID) [PMID 31048545]; XPO7 (BioGRID) [PMID 22863883]; ZDHHC5 (IntAct) [PMID 31402609]; ZFYVE21 (BioGRID) [PMID 35831314].